Organism: Homo sapiens
Source: DisGeNET, all sources
Class: Neoplastic Process

Score 0.3 or more (21):
- TP53 (tumor protein p53)
- MDM2 (MDM2 proto-oncogene)
- PIK3CA (phosphatidylinositol-4,5-bisphosphate 3-kinase catalytic subunit alpha)
- SMARCA4 (SWI/SNF related BAF chromatin remodeling complex subunit ATPase 4)
- CIC (capicua transcriptional repressor)
- HRAS (HRas proto-oncogene, GTPase)
- MDM4 (MDM4 regulator of p53)
- PAX3 (paired box 3)
- TNF (tumor necrosis factor)
- RB1 (RB transcriptional corepressor 1)
- CSF2 (colony stimulating factor 2)
- SOX2 (SRY-box transcription factor 2)
- NF1 (neurofibromin 1)
- FLT4 (fms related receptor tyrosine kinase 4)
- IFNG (interferon gamma)
- JUN (Jun proto-oncogene, AP-1 transcription factor subunit)
- MCL1 (MCL1 apoptosis regulator, BCL2 family member)
- MAML3 (mastermind like transcriptional coactivator 3)
- GSTP1 (glutathione S-transferase pi 1)
- PRAME (PRAME nuclear receptor transcriptional regulator)
- ZNF667-AS1 (ZNF667 antisense RNA 1)

Score 0.1 to 0.3 (46):
CDKN2A, EWSR1, KIT, PDGFRA, MLH1, PMS2, WT1, ATM, GNAS, IL6, WRN, CHEK2, AKT1, ALK, CCND1, BMPR1B, BRAF, CDK4, CTNNB1, EGFR, ERBB2, FOXO1, FUS, IGF1, IGF1R,
KRAS, MET, ABCB1, PTEN, RAF1, SDHA, SDHB, SDHC, SMARCB1, SSX2, SS18, SYT1, VEGFA, GDF5, TBC1D9, DICER1, CD274, BCOR, CCNB3, C11orf65, DUX4

Score below 0.1, mostly text-mined (786):
FLI1, HIF1A, MYC, YAP1, SSX2B, ATF1, BCL2, ERG, IGF2, ZHX2, GLI1, KDR, PIK3CB, PIK3CD, PIK3CG, SMUG1, CD248, BRCA1, BRCA2, CD44, CDKN1A, CRP, DDIT3, PARP1, CD34,
EGF, FN1, H3-3A, H3-3B, CD99, MSH2, MUC4, NFATC2, NTRK1, RET, TFE3, YWHAE, PATZ1, H3P10, CAV1, CD6, COL1A1, CTAG1B, DES, ETV4, FOLH1, MTOR, LAG3, NKX2-2, NRAS,
SERPINE1, PAX7, PDCD1, PDGFB, PTGS2, TSPAN31, STAT3, TERT, TLE1, VEGFC, EZR, PROM1, NANS, ASPSCR1, JAZF1, CTAG1A, MIR182, ALDH1A1, STS, ATRX, CDKN2B, MAPK14, CSF1R, HBEGF, ESR1,
EZH2, FGFR4, FLII, HGF, HTC2, ITGAM, STMN1, MGMT, MME, MMP9, MRC1, MYOG, NME1, PDGFRB, PLIN1, MAPK1, MAP2K7, RPE65, S100A1, S100B, SRC, TAFAZZIN, UVRAG, VIM, TAF15,
TP63, TNFSF10, CKAP4, RASSF1, FOXP1, ANO1, SLC12A9, COL18A1, NUTM1, LINC01194, LOC110806263, ABL1, PLIN2, ALB, ANPEP, APC, CA9, CASP8, CD68, CDKN1B, CMD1B, COL11A2, CLDN4, CRK, CSPG4,
GADD45A, DHCR24, DMD, EPHB2, ERCC1, ERCC2, ERCC5, ETV6, F3, FAP, FGF2, FGFR1, FOXM1, FLT1, FLT3, FOS, GABPA, HSP90AA1, IDH1, IL2, IL4, CD82, KRT7, MEF2A, MITF,
KMT2A, MMP1, ABCC1, MSH3, MST1R, MTAP, MYCN, MYOD1, NCAM1, NFE2L2, NOS2, CCN3, NPM1, ROR1, SERPINA5, PCNA, PECAM1, PLAU, PLOD2, POU5F1, PTPA, PPP2R5E, MAPK3, MAP2K1, PTK2,
PVT1, RAD51, RAG2, RANBP2, RELA, RNASE3, RPL17, S100A4, SAI1, CCL2, SKI, SMARCA1, SNCA, SPP1, SSX1, AURKA, ZEB1, TEK, TGFB1, TGFBR3, THY1, TRIO, TYMS, XPO1, CXCR4,
NR4A3, CAVIN2, LGR5, TNFRSF10B, BANF1, BCL10, MBD2, LATS1, HDAC9, SPATA2, TSPAN1, TACC3, NCOA2, OGA, KLRK1, PART1, LATS2, MAGEC2, EGLN1, ZNF395, CREB3L2, CREB3L1, VGLL3, LIN28B, MIR206,
MIR622, NUTM2A, RPL17-C18orf32, KLRC4-KLRK1, PERCC1, AADAC, ABL2, ACTB, ADARB1, ACAN, AHR, AMFR, AMHR2, ANGPT1, ANXA5, XIAP, BIRC5, FAS, AQP1, AQP5, RND3, ARHGAP1, ARR3, ARSF, ATR,
AZGP1, BMI1, FOXL2, BPI, BTC, PTTG1IP, CALB2, CALD1, CALM1, CALM2, CALM3, CAMP, CAPN6, CASP3, CASP9, CASR, CBL, CCK, KRIT1, CCND2, CCND3, CCNE1, CD1D, CD3D, CD3E,
CD247, CD14, MS4A1, CD28, CD40, CD47, CD63, CDH11, CDK2, CDK9, CDKN1C, CDKN2C, CEL, CFL1, CHEK1, CLU, CLIC1, ABCC2, COL9A1, COL9A2, COL9A3, COMP, MAP3K8, CPE, CREB1,
CRHR1, CSF1, CSF2RA, CSF2RB, CSF3, CSK, CCN2, CTLA4, CUX1, CXADR, CYP3A4, DAXX, BRINP1, DCN, DCTN1, TIMM8A, DHFR, DPP4, ATN1, ELAVL1, CTTN, ENG, EPAS1, STOM, EPHB4,
ERN1, ESD, ESR2, ESRRB, ETV5, EXTL3, F2R, FABP3, ACSL3, ACSL4, FAU, FCGR3A, FCGR3B, FER, FES, FGF1, GPC5, FHIT, MLANA, FOSB, FPR1, FRZB, FSHR, GAB1, GABRG2,
GAS6, GATA3, GCG, GFAP, GH1, GHRHR, GPC3, GCLC, GLUL, GSK3B, MSH6, H2AX, HDGF, HIC1, HK2, HPRT1, HSPB1, IRF8, ID2, IDH2, IFI27, IFNA1, IFNA13, IGFALS, IGFBP2,
IGFBP3, IGFBP7, RBPJ, IL2RG, IL3RA, CXCR2, IL10, IL15, ILK, ING1, ING2, CXCL10, ITGB3, JAK2, KCNJ4, KIF22, LCK, LCP1, LEP, LGALS1, LMNA, LOX, LSS, MAD2L1, SMAD4,
MAGEA3, MAPT, MCAM, MCM2, MCM3, MDK, MKI67, FOXO4, MMP2, MMP3, MMP8, MMP11, MMP14, MST1, MT-CO2, MTHFR, MTTP, MUC1, MUC6, MXI1, MYCL, MYL2, HNRNPM, NFATC1, NFKBIA,
NGFR, NMB, NOS1, NPAS2, NPY1R, NTRK3, ROR2, OPRM1, P4HB, PEBP1, PAX5, PDGFA, ENPP2, PGF, PGR, PHF1, SERPINB9, PLAGL1, PLAUR, PLD2, PLG, POU4F1, PPARG, PPP1R1A, PRF1,
PRKAR1A, PRKDC, MAPK8, PSMD4, PSMD9, PTPN11, PTPRC, PTPRG, PTX3, PVR, RAC1, RAD51B, RARA, RASA1, RBL2, RBP1, REST, ROM1, ROS1, RPS6, RRBP1, RREB1, S100A10, S100A11, SALL2,
ATXN2, CLEC11A, SCN1A, SCN8A, CX3CL1, SELE, SELP, SFRP1, SFRP2, SFRP4, SRSF1, FBXW4, SLAMF1, SLC9A3, SLC12A3, SNAI1, FSCN1, SOD1, SOD2, SOX9, SOX10, SP1, SP3, SPG7, SST,
SSTR2, STAT1, STAT5A, STAT5B, STAT6, STK3, STK4, SYN1, ADAM17, TAF12, TCF21, VPS72, PPP1R11, TFAP2A, TFPI, TGFA, THBD, THBS1, THBS2, TIA1, TLN1, TM7SF2, TOP2A, TPM3, TPM4,
HSP90B1, TSC2, TSG101, TTF1, HIRA, TWIST1, TYK2, TYRO3, UBE2I, NR1H2, UQCRH, VIP, VIPR1, WEE1, WNT1, XPA, YES1, ZAP70, LEPQTL1, PAX8, SCG2, AIMP2, MAFK, FZD3, TFPI2,
KAT6A, SLC25A16, HMGA2, ARID1A, AXIN1, BAP1, FZD4, ULK1, CUL4A, PLPP2, DYNLL1, IRS2, ABCC3, FBP2, PER2, ENDOU, GPRC5A, USP6, P2RX6, AURKB, PIWIL1, COPB2, KLF4, CD163, SLIT2,
GRAP2, KCNK6, ABCG2, NAPSA, GDF15, EEF1E1, CLOCK, TCL1B, RGS6, ESPL1, SART3, HDAC4, PCLAF, KEAP1, MELK, RUSC2, NR1I3, CCS, G3BP1, ADGRG2, ZNF197, TRIM13, TUBB3, MYL9, NDC80,
CIB2, CIB1, ZNRD2, MRPL28, AHSA1, MYL12A, DCTN6, NES, PLK2, HPSE, LYVE1, SUB1, OS9, SLC27A5, TDRKH, CNMD, TOPBP1, ZWINT, DUSP12, TUSC2, CBX3, CHSY1, MMRN1, ATF6, SIRT2,
KDM1A, MGA, CRTC1, SIRT1, TARDBP, HEY1, SUZ12, ZNF281, MAPK8IP2, LPAR3, C3CER1, RNF19A, POT1, SH2B1, POLDIP2, CYFIP2, B3GAT1, TNFRSF21, POLM, EML4, DROSHA, NXT1, OBP2A, F11R, FOXP3,
TMED7, PHF11, GP6, KLF3, ATRAID, ISYNA1, GDE1, TPPP3, FGFRL1, MOV10L1, KRT20, UGT1A1, FEV, LAMTOR1, PIWIL2, ZNF654, FBXW7, LARP6, IMPACT, ZNF331, BATF3, DEPDC1, DEPDC1B, CMAS, KCMF1,
PRDM10, ACKR3, SLURP1, ABHD6, SCYL1, ODF2L, AHRR, MRTFB, MIB1, ANKRD36B, CCAR2, PRUNE1, LGR6, ERVK-6, DCLRE1C, SMURF2, PINK1, ZFTA, FSD1, CORO7, LIN28A, CAMKMT, GRHL2, PPP1R2C, PDCD1LG2,
MPIG6B, ZFP91, PARP9, FSD1L, ABRAXAS1, MINDY4, MAML2, RITA1, NKD2, IL33, ATP23, NAPRT, HAUS8, MUC16, MYL12B, NACC1, ARAP1, MRGPRX3, MRGPRX4, ANTXR2, EXOSC6, PRAP1, PIK3AP1, TPPP2, RBM45,
LRRC15, SLCO6A1, AFAP1L1, GPR151, CD109, AMER1, PRIMA1, SIK1, TTL, IRX2, AMOT, OXER1, DDX53, FLCN, RPSAP52, GPRC6A, RICTOR, CASC2, MRGPRX1, CHAMP1, SACK1H, ABCB5, C16orf96, TICAM2, GSTK1,
MIR127, MIR130B, MIR145, MIR149, MIR210, MIR221, MIR222, MIR30C1, MIR30C2, MIR34B, EIF2AK4, VN1R17P, GPR166P, MIR133B, MIR370, MIR375, POU5F1P3, POU5F1P4, CXADRP1, PRB2, NUTM2D, CCR2, KLLN, OS4, MIR1226,
TMED7-TICAM2, MIR761, PSC, H3P12, SIK1B, LINC02210-CRHR1, MTCO2P12, ERVK-32, MXLPO, H3P9, H3P23

Disease: Sarcoma
UMLS: C1261473
